tRNA aminoacylation for protein translation
Candida albicans SC5314, Gene Ontology annotations

The synthesis of aminoacyl tRNA by the formation of an ester bond between the 3'-hydroxyl group of the most 3' adenosine of the tRNA and the alpha carboxylic acid group of an amino acid, to be used in ribosome-mediated polypeptide synthesis.

Identifier: GO:0006418
Parent terms: is a tRNA aminoacylation; part of translation
Child terms with annotated genes: alanyl-tRNA aminoacylation (2); asparaginyl-tRNA aminoacylation (2); aspartyl-tRNA aminoacylation (2); cysteinyl-tRNA aminoacylation (1); glutamyl-tRNA aminoacylation (2); glutaminyl-tRNA aminoacylation (1); glycyl-tRNA aminoacylation (1); histidyl-tRNA aminoacylation (1); isoleucyl-tRNA aminoacylation (2); leucyl-tRNA aminoacylation (2); lysyl-tRNA aminoacylation (2); methionyl-tRNA aminoacylation (2); phenylalanyl-tRNA aminoacylation (3); prolyl-tRNA aminoacylation (3); seryl-tRNA aminoacylation (2); threonyl-tRNA aminoacylation (2); tryptophanyl-tRNA aminoacylation (2); tyrosyl-tRNA aminoacylation (1); valyl-tRNA aminoacylation (1); tRNA aminoacylation for mitochondrial protein translation (6)
Aspect: biological process
Evidence codes: IEA electronic annotation

Genes annotated directly: acts upstream of or within, IEA (24):
- DPS1-1 (aspartate--tRNA ligase)
- ILS1 (isoleucine--tRNA ligase)
- CAALFM_C703640CA (asparagine--tRNA ligase)
- CAALFM_CR03400WA (isoleucine--tRNA ligase)
- CAALFM_C703660CA (proline--tRNA ligase)
- KRS1 (lysine--tRNA ligase)
- TYS1 (tyrosine--tRNA ligase)
- CAALFM_C600390WA (putative serine--tRNA ligase)
- VAS1 (valine--tRNA ligase)
- GUS1 (glutamate--tRNA ligase)
- DED81 (asparagine--tRNA ligase)
- MES1 (methionine--tRNA ligase)
- PRS (putative proline--tRNA ligase)
- WRS1 (tryptophan--tRNA ligase)
- MSM1 (methionine--tRNA ligase)
- GRS1 (glycine--tRNA ligase)
- CAALFM_C113030CA (cysteine--tRNA ligase)
- MST1 (threonine--tRNA ligase)
- MSK1 (lysine--tRNA ligase)
- CAALFM_C104030WA (aspartate--tRNA ligase)
- MSW1 (tryptophan--tRNA ligase)
- CAALFM_C101530CA (arginine--tRNA ligase)
- THS1 (threonine--tRNA ligase)
- GLN4 (glutamine--tRNA ligase)

Further genes annotated to more specific terms (12):
- HTS1 (histidine--tRNA ligase)
- CAALFM_C112240CA (putative alanine--tRNA ligase)
- MSF1 (phenylalanine--tRNA ligase)
- FRS2 (phenylalanine--tRNA ligase subunit alpha)
- ALA1 (alanine--tRNA ligase)
- CDC60 (leucine--tRNA ligase)
- NAM2 (leucine--tRNA ligase)
- SES1 (serine--tRNA ligase)
- CAALFM_CR03110WA (glutamate--tRNA ligase)
- CAALFM_C601050WA (tyrosine--tRNA ligase)
- FRS1 (phenylalanine--tRNA ligase subunit beta)
- CAALFM_CR03350CA (uncharacterized protein)
